regulation of cytokinesis
Macaca mulatta, Gene Ontology annotations

Any process that modulates the frequency, rate or extent of the division of the cytoplasm of a cell and its separation into two daughter cells.

Identifier: GO:0032465
Synonyms: regulation of cell cycle cytokinesis
Parent terms: is a regulation of cell cycle process; is a regulation of cell division
Regulates: regulates cytokinesis
Child terms with annotated genes: negative regulation of cytokinesis (4); positive regulation of cytokinesis (35); regulation of mitotic cytokinesis (11)
Aspect: biological process
Evidence codes: IBA biological aspect of ancestor; IEA electronic annotation

Genes annotated directly (4):
- AURKA (aurora kinase A): involved in, IBA
- AURKB (aurora kinase B): involved in, IBA
- KLHL13 (kelch like family member 13): involved in, IEA; IBA
- RAB11FIP4 (RAB11 family interacting protein 4): involved in, IEA; IBA

Genes annotated directly: involved in, IEA (28):
SH3GLB1, PIK3R4, GIT1, RAB11A, CALM1, PLK1, SETD2, MYO19, BBS4, PIN1, FSD1, KLHL21, PIK3C3, PLK3, BIRC6, KIF13A, KIF20A, BECN1, CALM2, ATXN10, UVRAG, CALM3, BCL2L1, CCP110, OSGIN1,
PRC1, CCDC66, AHCTF1

Genes annotated directly: involved in, IBA; IEA (4):
ENTR1, KLHL9, RAB11FIP3, ZFYVE26

Further genes annotated to more specific terms (39):
ANKRD53 ARF6 CDC14A CDC14B CDC14C CDC25B CDC42 CDC6 CENPV CHMP4C CIT CSPP1 CUL3 CXCR5 DRD2 DRD3 E2F7 E2F8 ECT2 EXOC7 GIPC1 KIF14 KIF20B LOC696721 MAP9
NUP62 OPN1LW PKN2 PKP4 PRKCE RACGAP1 RHOA RXFP3 SPAST SSTR5 TAS1R2 TAS2R13 WNK1 ZFYVE19
